Curated Gene Ontology annotations of one organism
Evidence codes: IDA direct assay

methylquinoline catabolic process (biological process, GO:0019335)
- hod (1H-3-hydroxy-4-oxoquinaldine 2,4-dioxygenase): involved in, IDA PMID:10746195

oxidoreductase activity, acting on single donors with incorporation of molecular oxygen, incorporation of two atoms of oxygen (molecular function, GO:0016702)
- hod: enables, IDA PMID:10746195

Organism: Paenarthrobacter nitroguajacolicus
